positive regulation of cell adhesion
Rattus norvegicus, Gene Ontology annotations

Any process that activates or increases the frequency, rate or extent of cell adhesion.

Identifier: GO:0045785
Synonyms: up regulation of cell adhesion; up-regulation of cell adhesion; upregulation of cell adhesion
Parent terms: is a regulation of cell adhesion; is a positive regulation of cellular process
Regulates: positively regulates cell adhesion
Child terms with annotated genes: positive regulation of cell-substrate adhesion (146); positive regulation of cell-cell adhesion (314); positive regulation of cell adhesion mediated by integrin (24); positive regulation of cell adhesion involved in sprouting angiogenesis (1)
Aspect: biological process
Further genes annotated only to more specific terms: 427
Evidence codes: IBA biological aspect of ancestor; IDA direct assay; IEA electronic annotation; IEP expression pattern; IGI genetic interaction; IMP mutant phenotype; ISO sequence orthology; ISS sequence or structural similarity

Genes annotated directly (22):
- Tsc2 (TSC complex subunit 2): involved in, IMP PMID:20813961
- Epb41l4b (erythrocyte membrane protein band 4.1 like 4B): involved in, IBA; ISO
- Tmem102 (transmembrane protein 102): acts upstream of or within, ISO | involved in, IEA
- Epb41l5 (erythrocyte membrane protein band 4.1 like 5): involved in, IBA
- Ptk2 (protein tyrosine kinase 2): involved in, IMP PMID:12133282
- Itga2 (integrin subunit alpha 2): involved in, IMP PMID:19394307
- Src (SRC proto-oncogene, non-receptor tyrosine kinase): involved in, IDA PMID:15735685
- Pkp2 (plakophilin 2): involved in, IMP PMID:21617128
- Ifng (interferon gamma): involved in, IDA PMID:2509328
- Ccl2 (C-C motif chemokine ligand 2): involved in, IDA PMID:8103296
- Tek (TEK receptor tyrosine kinase): acts upstream of or within, ISO | involved in, IEA
- Selp (selectin P): involved in, IMP PMID:19451746
- Tpm1 (tropomyosin 1): involved in, IGI PMID:17721995
- Pld2 (phospholipase D2): involved in, IMP PMID:15976455
- Cd63 (Cd63 molecule): involved in, IMP PMID:15504731
- Adgrg1 (adhesion G protein-coupled receptor G1): involved in, ISS; ISO
- Cx3cl1 (C-X3-C motif chemokine ligand 1): involved in, IDA PMID:17114429
- Sdc2 (syndecan 2): involved in, IMP PMID:19394307
- Ptger4 (prostaglandin E receptor 4): involved in, IMP PMID:14751573
- Rhoa (ras homolog family member A): involved in, IEP PMID:17488779
- Tnfrsf18 (TNF receptor superfamily member 18): involved in, IBA; IEA; ISO
- Hyal1 (hyaluronidase 1): involved in, ISS; ISO

Genes annotated directly: involved in, IEA (5):
Itgb1, Itgb3, Itgb5, Itgb6, Thy1

Genes annotated directly: involved in, ISO (24):
Chrd Pkp3 Adam8 Ibsp Rhod Mir128-2 Dab2 Stx4 Sfn Dsg2 Ppp3ca Bag4 Il12a Ccl5 Vegfa Frmd5 Atm Nrg1 Fut7 Stx3 Zfhx3 Mir128-1 Tgm2 Erbb2

Genes annotated directly: acts upstream of or within, ISO (12):
Cxcl12 Angpt1 Prex1 Dysf Vav1 Cyth3 Apc Skap1 Ldb1 Apbb1ip Pik3r2 Vav3

Genes annotated directly: involved in, IEA; ISO (8):
- Dusp26 (dual specificity phosphatase 26)
- Itgav (integrin subunit alpha V)
- Il12b (interleukin 12B)
- Ptprj (protein tyrosine phosphatase, receptor type, J)
- Tnf (tumor necrosis factor)
- Epha4 (Eph receptor A4)
- Tnfsf18 (TNF superfamily member 18)
- P4hb (prolyl 4-hydroxylase subunit beta)

Genes annotated directly: involved in, ISS; IEA; ISO (5):
C1qbp, Mdk, Prkca, Prkd2, Tfe3

Shown not to apply (1):
- Tnxb (tenascin XB): acts upstream of or within, ISO
